Organism: Homo sapiens
Source: Harmonizome dataset GO Biological Process Annotations 2023
Set type: biological process
Association: gene-biological process associations from curated gene annotations
Measurement: association by literature curation

Genes (39):
AGER ANXA1 CACNA1A CACNA1B CALCR CHRNA7 EIF2B1 EIF2B2 EIF2B3 EIF2B4 EIF2B5 ERBIN FYN GNAI1 INAVA IRF5 IRS1 KAT7 MMP12 MMP13 MMP2 MMP3 MMP9 NLRP1 NOD2
PRLH PRNP RAMP3 REG1A REG1B REG3A REG3G STAT1 STAT2 STAT3 STAT4 STAT5A STAT5B STAT6

Gene list: response to peptide
Any process that results in a change in state or activity of a cell or an organism (in terms of movement, secretion, enzyme production, gene expression, etc.) as a result of a peptide stimulus. (Gene Ontology, GO_1901652)
Link: http://amigo.geneontology.org/amigo/term/GO_1901652
